# Golgi vesicle transport

Organism: Arabidopsis thaliana
Source: Gene Ontology annotations
Aspect: biological process
Evidence codes: IBA biological aspect of ancestor; IEA electronic annotation; IMP mutant phenotype; TAS traceable author statement

The directed movement of substances into, out of or within the Golgi apparatus, mediated by vesicles.

Genes annotated directly (4):
- ATGRIP (Golgi-localized GRIP domain-containing protein): acts upstream of or within, TAS PMID:15605178
- AT5G11980 (conserved oligomeric Golgi complex component-related / COG complex component-like protein): acts upstream of or within, IMP PMID:27448097
- AT4G02030 (Vps51/Vps67 family (components of vesicular transport) protein): involved in, IBA
- AT1G73430 (sec34-like family protein): acts upstream of or within, IMP PMID:27448097

Genes annotated directly: involved in, IEA (9):
- AT5G58030 (Transport protein particle (TRAPP) component)
- AT3G05000 (Transport protein particle (TRAPP) component)
- AT1G27700 (Syntaxin/t-SNARE family protein)
- CLUB (CLUB)
- AT4G30240 (Syntaxin/t-SNARE family protein)
- AT5G54750 (Transport protein particle (TRAPP) component)
- AT2G18860 (Syntaxin/t-SNARE family protein)
- SYP61 (syntaxin of plants 61)
- GC6 (golgin Putative 6)

Further genes annotated to more specific terms (187):
ACT7, ADL6, AGD8, AGD9, ALA3, ARA4, AT1G05520, AT1G05785, AT1G08400, AT1G09580, AT1G10180, AT1G10385, AT1G10730, AT1G11905, AT1G14010, AT1G15370, AT1G18830, AT1G19650, AT1G19970, AT1G26690, AT1G30630, AT1G30890, AT1G31780, AT1G48440, AT1G51160,
AT1G52360, AT1G54110, AT1G55690, AT1G57620, AT1G60970, AT1G62020, AT1G67930, AT1G69460, AT1G75370, AT1G75760, AT1G79990, AT1G80500, AT2G03040, AT2G03290, AT2G16380, AT2G18180, AT2G18240, AT2G18840, AT2G20930, AT2G21190, AT2G21390, AT2G21520, AT2G21630, AT2G27460, AT2G30050,
AT2G34840, AT2G36300, AT2G42700, AT3G01340, AT3G03160, AT3G03180, AT3G07190, AT3G07950, AT3G09800, AT3G10780, AT3G15980, AT3G17780, AT3G20450, AT3G22845, AT3G23660, AT3G24840, AT3G25160, AT3G29070, AT3G49420, AT3G50860, AT3G52760, AT3G59500, AT3G60860, AT3G63460, AT4G01395,
AT4G01810, AT4G08520, AT4G14160, AT4G14740, AT4G16670, AT4G24550, AT4G24840, AT4G30260, AT4G31480, AT4G31490, AT4G32640, AT4G32680, AT4G34450, AT4G38790, AT4G39170, AT5G01430, AT5G02280, AT5G05010, AT5G12350, AT5G16300, AT5G17190, AT5G24350, AT5G39630, AT5G42570, AT5G43670,
AT5G43870, AT5G46630, AT5G47480, AT5G47490, AT5G47510, AT5G48660, AT5G50550, AT5G50650, AT5G52270, AT5G56160, AT5G65950, ATBET12, ATFP8, ATRER1A, ATRER1C1, AtSec20, ATSLY1, ATSYP24, ATYKT62, ATZW10, CASP, CEF, COW1, DAW1, delta-ADR,
ERD2, ERD2B, ERMO2, EXO84B, FKD1, GC1, GC2, GC4, GDAP1, GNL1, GOS11, GOS12, HAP13, HIT1, MAG2, MVP1, NSF, p24beta2, p24delta5, PAT2, PHF1, RA-5, RAB6A, RABB1C, RABH1a,
RABH1c, RABH1d, RABH1e, RER1B, RGTA1, RGTA2, RHD3, RPA, SAR1B, SAR2, SARA1A, SEC14, SEC15A, SEC15B, SEC22, SEC3A, SEC3B, SEC8, SFH12, SFH3, SNX1, STL2P, SYP21, SYP31, SYP32,
SYP41, SYP42, SYP43, SYP81, TET8, TRS120, VSR1, VSR2, VTI13, VTI1B, YKT61, ZIP4

Identifier: GO:0048193
Parent terms: is a vesicle-mediated transport
Child terms with annotated genes: endoplasmic reticulum to Golgi vesicle-mediated transport (90); retrograde vesicle-mediated transport, Golgi to endoplasmic reticulum (43); intra-Golgi vesicle-mediated transport (33); post-Golgi vesicle-mediated transport (49); early endosome to Golgi transport (4); COPI-coated vesicle budding (3); Golgi vesicle budding (4); vesicle fusion with Golgi apparatus (5)
